Organism: Mus musculus
Source: Mouse Genome Informatics, Mammalian Phenotype annotations of single-gene genotypes

Genes whose perturbation gives this phenotype (23):
- Dab2 (disabled 2, mitogen-responsive phosphoprotein): Dab2<tm1.1Cpr>/Dab2<tm1.1Cpr> PMID:11927540
- Hnf4a (hepatic nuclear factor 4, alpha): Hnf4a<tm1Dnl>/Hnf4a<tm1Dnl> PMID:7958910
- Acvr1 (activin A receptor, type 1): Acvr1<tm1Enl>/Acvr1<tm1Enl> PMID:10226013
- Ctdnep1 (CTD nuclear envelope phosphatase 1): Ctdnep1<tm1Ryn>/Ctdnep1<tm1Ryn> PMID:23469192; Ctdnep1<tm2Ryn>/Ctdnep1<tm2Ryn> PMID:23469192
- Sumo2 (small ubiquitin-like modifier 2): Sumo2<tm1Weiy>/Sumo2<tm1Weiy> PMID:24891386
- Cul3 (cullin 3): Cul3<tm1Jro>/Cul3<tm1Jro> PMID:10500095
- Mtch2 (mitochondrial carrier 2): Mtch2<tm1Atgr>/Mtch2<tm1Atgr> PMID:20436477
- Amn (amnionless): Amn<amn>/Amn<amn> PMID:8660894
- Hsp90b1 (heat shock protein 90, beta (Grp94), member 1): Hsp90b1<tm1Yarg>/Hsp90b1<tm1Yarg> PMID:17634284
- Snai1 (snail family zinc finger 1): Snai1<tm1Grid>/Snai1<tm1Grid> PMID:11689706
- Gnpnat1 (glucosamine-phosphate N-acetyltransferase 1): Gnpnat1<tm1Mak>/Gnpnat1<tm1Mak> PMID:11013212
- Paxip1 (PAX interacting (with transcription-activation domain) protein 1): Paxip1<tm1Gdr>/Paxip1<tm1Gdr> PMID:12588986
- Nhlrc2 (NHL repeat containing 2): Nhlrc2<tm1a(KOMP)Wtsi>/Nhlrc2<tm1a(KOMP)Wtsi> PMID:35258166
- Smad2 (SMAD family member 2): Smad2<tm1Cxd>/Smad2<tm1Cxd> PMID:9689088; Smad2<tm1Enl>/Smad2<+> PMID:9655392
- Dhx9 (DExH-box helicase 9): Dhx9<tm1Ehl>/Dhx9<tm1Ehl> PMID:9811865
- Palb2 (partner and localizer of BRCA2): Palb2<Gt(CG0691)Wtsi>/Palb2<Gt(CG0691)Wtsi> PMID:20484223
- Wnt3 (WNT family member 3): Wnt3<tm1Brd>/Wnt3<tm1Brd> PMID:10431240
- Trim59 (tripartite motif-containing 59): Trim59<tm1Ryag>/Trim59<tm1Ryag> PMID:29467473
- Lin9 (lin-9 DREAM MuvB core complex component): Lin9<Gt(RRI306)Byg>/Lin9<Gt(RRI306)Byg> PMID:20404087
- Nodal (nodal growth differentiation factor): Nodal<TgR(MPSVNeo)413.dRob>/Nodal<TgR(MPSVNeo)413.dRob> PMID:1879365
- Taf13 (TATA-box binding protein associated factor 13): Taf13<em1(IMPC)J>/Taf13<em1(IMPC)J> PMID:38593904
- Cubn (cubilin): Cubn<tm1Sarg>/Cubn<tm1Sarg> PMID:16787536
- Rbm14 (RNA binding motif protein 14): Rbm14<em1Wli>/Rbm14<em1Wli> PMID:31794640

Phenotype: absent amnion
absence of the thin innermost layer of the extraembryonic membranes that contains the amniotic fluid; the membrane forms a closed sac in which the embryo and later, the fetus, is suspended and protected
Identifier: MP:0005030
Synonyms: absence of amnion
Parent terms: is a abnormal amnion morphology
